Organism: Homo sapiens
Source: Harmonizome dataset GO Biological Process Annotations
Set type: biological process
Association: gene-biological process associations from curated gene annotations
Measurement: association by literature curation

Genes (389):
DMTN, FNIP2, ZFYVE28, PSMC1, CNTF, CAPRIN2, IL22RA2, SFRP1, PLK1, ATCAY, IFNA8, PSMA8, HES5, PSMD13, IWS1, HGF, SAMSN1, FLCN, ATG5, SYK, PSMB3, ACE, IL23R, ERRFI1, GREM1,
PSMA5, CAB39, CTBP1, TGFB1, HPX, CRLF1, PDGFRB, ODC1, GAS6, IL6R, RAP2C, CD44, NTF3, NR1H4, RIPK2, IFNA21, CAV1, PTPN6, MECP2, IL23A, PSMB11, BRD7, HTR2A, SEMA4D, CEP43,
PSMD3, MAPK1, FCER1A, PSMB6, NTRK3, EFNA5, EGF, TNK2, ZGPAT, TEK, ARID5A, PPP2R1A, IFNA4, BDKRB2, VTN, SIN3A, IL12A, BRAF, DOK7, PTK6, PSMC4, SPRY2, EPO, CD80, SIRT1,
NEURL1, GATA3, PSME2, INPP5K, DDIT4, IFNL1, PSMB10, TXN, ITGA5, AVP, CRIPTO, ABI1, CNKSR3, OPRD1, SNX6, CSF1R, PYGO2, PDGFA, CBLC, NF2, EFNA1, ISL1, PDCL3, LEP, GATA1,
OAZ2, IL5, BAG4, LRP8, TMEM102, PSMB5, MAD2L2, IL18, WNT3A, PSMD12, CEMIP, HES1, RAPGEF3, CAMK1, AFAP1L2, BAX, GSK3A, AZIN1, ADAM17, PSMA6, PSMA2, AKT1, ARAF, SPRED1, MVP,
JAK2, FGF10, PTK2B, LCK, BDNF, DKK1, IFNA7, IFNE, ITGB2, PSME3, RACK1, OAZ3, PPARGC1A, SMAD7, RAP2B, IL4, CSF2, IGF1, CREBL2, PRKD1, FBXW7, SPRED2, PSMD10, BHMT, ARHGEF2,
PDGFD, PSMD8, OSM, PPP1R15A, TNF, VEGFA, PFN2, GSK3B, EPGN, SOX4, EHD4, FGFR3, IL21, IFNA2, LYN, SOCS4, GCG, PSMD4, FLT3, EGFR, PSMB2, SPINK1, PRKCD, PSMB8, PSMB4,
PSMA3, OAZ1, SPTBN4, ADORA1, CCL5, PAK1, MLXIPL, THBS4, KITLG, CD4, SPI1, TBK1, WNK3, SFRP2, RAF1, PSMD14, NQO1, IL13, PSEN1, RPS6KA4, ARRB1, PPP2CA, ANGPT1, GPD1L, BCAR3,
IFNG, NFE2, CD40, EREG, ERBB3, CTF1, CLCF1, ATG7, DOCK7, IFNW1, CSPG4, CD81, COMT, IL2, PSMD5, ABL1, IFNK, TENM1, PDE4D, HAX1, IGF2, PSMA1, KLF15, PSMD11, ATP2B4,
PRKCZ, IL31RA, PHIP, TNFRSF14, PDGFB, CD300A, ADRA2B, IL24, GPRC5B, NAP1L2, CCK, SNTA1, NCK2, GHR, NOD2, LATS1, NCK1, FOXP3, DVL2, PSMD7, IL6ST, PTPN2, CHEK1, PSMD6, IL15,
STK11, DUOXA1, PSMA4, RELN, NTRK2, DUOXA2, SH3BP5, DMD, MLST8, WNT5A, PSMD2, LACRT, ANGPT4, PAQR3, TGFA, VEGFC, WBP2, AGT, BAK1, SMYD3, IL12B, ARL2BP, PPM1F, CDC42, GHRL,
IFNA14, HDAC5, CTCF, GH1, CD36, ADRA2A, PAK2, TWIST1, PSMB1, PSME1, PSMC3, KIT, IFNA17, PSMA7, CD74, CD3E, PARK7, PSMF1, IL1B, CHI3L1, IFNA10, FNIP1, PSME4, HYAL2, MTOR,
NOS1AP, LRRK1, PTPN1, IL11, ADIPOQ, MYOCD, RPS6KA5, UCN, PLPP3, FGF7, IFNA16, PARD3, KMT2A, IFNA6, DMRTC2, IBTK, TNFRSF1A, ITGB1, PAXIP1, IL6, SOCS1, ADRA2C, PRKCE, EPHA7, PSMD9,
PSMC5, SIRT2, AKAP9, MUC1, PIK3CA, RICTOR, LIF, TP53, PPEF2, BRCA1, AXIN1, IL20, NOC2L, PLCL2, IFNA5, PAX8, PDGFC, ERBB4, TAF7, ARRB2, PSMB9, TERF2IP, IFNB1, SET, PSEN2,
NRP1, SNAI2, APP, PDCD10, SNCA, HRC, PRKAG2, PSMC2, CD24, HRG, IL3, MAPK3, PINK1, APLP2, GATA2, PLCL1, BCL2, SRCIN1, BMP7, UNC119, MIF, EID1, NOS1, ITGB3, TREM2,
RUVBL2, ERCC6, ICAM1, HPN, PRKCA, INS, PSMC6, PSMD1, INPP5J, PRKD2, SOCS5, PSMB7, SHC1, CSF3

Set: regulation of cellular amino acid metabolic process
Any process that modulates the frequency, rate or extent of the chemical reactions and pathways involving amino acids. (Gene Ontology, GO_0006521)
Link: http://amigo.geneontology.org/amigo/term/GO:0006521
